Disease: Brunner syndrome
Species: Saccharomyces cerevisiae S288C
Database: Alliance of Genome Resources disease annotations
Description: An amino acid metabolic disorder characterized by recessive X-linked inheritance, impaired monoamine metabolism, impulsive aggressiveness and mild mental retardation that has material basis in mutation in the MAOA gene on chromosome Xp11.
Identifier: DOID:0060693
Synonyms: BRNRS; MAOA-RELATED CONDITION; monoamine oxidase A deficiency
Parent terms: is a X-linked recessive disease; is a intellectual disability; is a impulse control disorder; is a syndrome; is a amino acid metabolic disorder
Evidence codes: IEA electronic annotation

Associated genes (1):
- FMS1 (polyamine oxidase): implicated via orthology, IEA based on MAOA (Hsa)
